MP_ABNORMAL_EXCITATORY_POSTSYNAPTIC_CURRENT_FREQUENCY
Mus musculus, MSigDB 2026.2.Mm, Mammalian Phenotype Ontology

any anomaly in the number of occurrences of excitatory postsynaptic currents per unit time

Exact source: MP:0014377

Members (21):
- Ajap1 (adherens junction associated protein 1)
- Ank3 (ankyrin 3, epithelial)
- Bex3 (brain expressed X-linked 3)
- C1qa (complement component 1, q subcomponent, alpha polypeptide)
- Camk4 (calcium/calmodulin-dependent protein kinase IV)
- Clstn1 (calsyntenin 1)
- Cspg5 (chondroitin sulfate proteoglycan 5)
- Fgf13 (fibroblast growth factor 13)
- Frmd5 (FERM domain containing 5)
- Gpr158 (G protein-coupled receptor 158)
- Kalrn (kalirin, RhoGEF kinase)
- Lrrc4b (leucine rich repeat containing 4B)
- Lrrk2 (leucine-rich repeat kinase 2)
- Mir501 (microRNA 501)
- Nbea (neurobeachin)
- Pogz (pogo transposable element with ZNF domain)
- Ppp1r9a (protein phosphatase 1, regulatory subunit 9A)
- S1pr2 (sphingosine-1-phosphate receptor 2)
- Scn2a (sodium channel, voltage-gated, type II, alpha)
- Shank3 (SH3 and multiple ankyrin repeat domains 3)
- Tbr1 (T-box brain transcription factor 1)
